# complex lethal osteochondrodysplasia

Organism: Homo sapiens
Source: GenCC gene-disease validity submissions

Genes (1):
- TAPT1 (transmembrane anterior posterior transformation 1): strong (autosomal recessive, Labcorp Genetics (formerly Invitae)) PMID:17151244 PMID:26365339; supportive (autosomal recessive, Orphanet) PMID:26365339; moderate (autosomal recessive, PanelApp Australia) PMID:26365339 PMID:36652330; strong (autosomal recessive, G2P) PMID:26365339

Identifier: MONDO:0014821
